# anterior segment dysgenesis 4

Organism: Homo sapiens
Source: Alliance of Genome Resources disease annotations
Evidence codes: IAGP association of genotype and phenotype

An anterior segment dysgenesis that has material basis in heterozygous mutation in the PITX2 gene on chromosome 4q25.

Associated genes (1):
- PITX2 (paired like homeodomain 2): implicated, IAGP

Identifier: DOID:0080609
Synonyms: ASGD4; IHGA; IRID 2; IRID2; iridogoniodysgenesis type 2; iris hypoplasia with early onset glaucoma, autosomal dominant
Parent terms: is a autosomal dominant disease; is a anterior segment dysgenesis; is a glaucoma; is a Tooth Abnormalities
